Organism: Homo sapiens
Source: miEAA, NPInter mature

microRNAs (73):
hsa-miR-20a-3p, hsa-miR-589-3p, hsa-miR-495-3p, hsa-miR-510-5p, hsa-miR-744-3p, hsa-miR-30d-3p, hsa-miR-7-1-3p, hsa-miR-139-3p, hsa-miR-3133, hsa-miR-7-2-3p, hsa-miR-429, hsa-miR-194-5p, hsa-miR-200c-3p, hsa-miR-888-3p, hsa-miR-570-3p, hsa-miR-544a, hsa-miR-30a-3p, hsa-miR-424-3p, hsa-miR-302a-3p, hsa-miR-3182, hsa-miR-133b, hsa-miR-4320, hsa-miR-4275, hsa-miR-548d-3p, hsa-miR-618,
hsa-miR-586, hsa-miR-30e-3p, hsa-miR-548x-3p, hsa-miR-30b-3p, hsa-miR-380-3p, hsa-miR-132-3p, hsa-miR-493-3p, hsa-miR-548e-3p, hsa-miR-543, hsa-miR-548k, hsa-miR-133a-3p, hsa-miR-1323, hsa-miR-548f-3p, hsa-miR-33b-3p, hsa-miR-3163, hsa-miR-4282, hsa-miR-330-3p, hsa-miR-641, hsa-miR-126-3p, hsa-miR-548o-3p, hsa-miR-548v, hsa-miR-217-5p, hsa-miR-10b-3p, hsa-miR-212-3p, hsa-miR-656-3p,
hsa-miR-411-3p, hsa-miR-379-3p, hsa-miR-512-3p, hsa-miR-625-3p, hsa-miR-548s, hsa-miR-1256, hsa-miR-494-3p, hsa-miR-223-3p, hsa-miR-323a-3p, hsa-miR-548a-3p, hsa-miR-548u, hsa-miR-33a-3p, hsa-miR-4289, hsa-miR-3065-3p, hsa-miR-1237-3p, hsa-miR-582-3p, hsa-miR-548p, hsa-miR-200b-3p, hsa-miR-556-3p, hsa-miR-1284, hsa-miR-548g-3p, hsa-miR-30c-1-3p, hsa-miR-4277

microRNA set: KIAA2026
